Organism: Candida albicans SC5314
Source: Candida Genome Database phenotype annotations

Genes whose perturbation gives this phenotype (2):
- MRS4 (Fe(2+) transporter): null, homozygous diploid, classical genetics, increased cellular iron content PMID:22846114
- SSQ1: repressible, heterozygous diploid, classical genetics, repressing conditions (doxycycline) PMID:28163187

Phenotype: chemical compound accumulation: increased (iron cation)
Parent terms: is a chemical compound accumulation: increased
